# HIC2 (HIC ZBTB transcriptional repressor 2)

Organism: Homo sapiens
Source: ChEA3 tissue library, pancreas
Content: genes co-expressed with the factor in samples of this tissue

Co-expressed genes (300):
IGF2BP1 ARID3A SOX11 KDM5B TYRO3 LIN28B ARID3B FREM2 FBN3 DPY19L3 LAMA1 ACVR2B AC104131.1 COL26A1 PRTG AMOT LLGL1 PCDHB2 CBX2 FOXA1 SP8 VWCE COL4A6 NR6A1 CLDN19
TRIM71 MEX3A CECR2 IGDCC3 COL4A5 SBK1 TRIM24 PCDHB5 HEPH PLEKHA8 PCDHGB4 APOE CCDC8 SALL4 FAM171A2 TGIF2 ADGRL3 GLDC DBN1 TET1 CDH2 DNMT3A NLGN4X TUBB2B RCOR2
IGDCC4 FZD7 FIGNL2 NINL FRAS1 QPRT ISX GPC2 GATA4 SLC2A3 ADAMTS7 AGPAT4 FZD5 ZNF74 ARL5B KDM6A CDH6 SPMIP5 EMID1 ZNF286A SCUBE3 ZFP42 SMIM10L2A BCL7A NIPSNAP1
ADAMTS16 LRRN1 LIN28A GPRC5C YPEL4 ZNF764 C5 SERPINF2 TTC6 ADAMTS19 RAB11FIP4 N4BP2 DIPK2A ZMYM3 MTTP SOX4 SSC4D GALNT16 RAD1P2 MVB12B PURG CADM4 BRSK1 ACSS3 SMO
TSPAN6 TF PLPPR3 EXOC7 CLDN6 IPO5P1 SERINC5 LRP2 ZNF532 P3H1 MYCN E2F5 KEL PLEKHG4B NREP OTX2 GATA6 CPN1 TLN2 VTN SMTNL2 CRISPLD1 PARD6G ZNF48 MAGED4B
LRIG3 F2 TUBB3 CRACD ARHGAP42P2 NHSL1 PTPN5 TMEM178A CPXM1 GAL3ST3 GREB1 UNC93A GTF2IP4 PLCG1 TEAD2 FGD6 DSC2 SALL1 SLC7A3 B3GALT1 PABPC4L ZBTB39 SERPINA11 AMHR2 APOA1
CD276 NNAT NRXN3 WEE1 IGSF3 ITIH1 GPR50 MYH10 PLA2G12B TCF3 AGO1 FLRT3 KALRN GYG2 FAM131B AKR1D1 DPP10 FZD2 HTR1E LMX1B GUCY1A2 EPHB4 C2CD4C ZBTB46 MEX3B
FBLN1 GPR161 MARCKSL1 PCDHA10 CCNJ PBX2 TBC1D16 CAVIN4 TMEFF1 LAMB1 UGT3A1 DCAF12L2 BIN1 FGFR2 CTNND2 TMEM200C MACROH2A2 FAT3 ROR2 RP11-344E13.1 SINHCAF MEGF10 GUCA1A SERPINH1 MFAP2
SPHK2 SLC30A10 VIL1 DCX VANGL2 ADGRA3 DCHS1 NRAP GLYATL1 CTPS2 PLCL1 LCN9 USP22 LHFPL1 CBS FGFR4 RP5-961K14.1 LRP6 SHF CGN NMRK2 LYPD6 PRSS35 KDM2B FGB
DUSP9 EPHA6 PLD3 CTD-2005D20.1 LYPD6B TLCD4 DPYSL5 SLC2A14 LRRC41 NXPH2 NCAPD2P1 PPFIBP2 CKAP4 VPS37D HABP2 CAMSAP3 JPH3 PRR5-ARHGAP8 IGLON5 FAM181B CCNJL GFRA1 HNRNPA0 MYCL HNF4A
CEBPA PATZ1 PXDN CASK SEMA6C KLHDC8B CSRP2 HUNK RHOU ELAVL2 ZNF738 FOXO3B SMIM10L2B LRRC4B KDM1A LDHB ART5 PTPRD PCDHGA11 MSANTD3-TMEFF1 SEMA6A ELFN1 DLL1 CTD-2342I9.1 AK4
SOX21 RPRM B4GALNT4 HOXA1 ZNF711 IFT140 PRKAB2 NR2F6 MAGED4 POU3F4 PLCD1 CAMK2D CCDC60 RP11-415I12.2 MYL3 LARGE1 PCDH19 APOA2 KCNH5 FRMD4A ANOS1 TBX20 LAPTM4B TET3 CNTNAP4
